# backing absent

Organism: Caenorhabditis elegans
Source: WormBase phenotype annotations

Animals do not exhibit backward locomotion under conditions that induce backward locomotion in control animals.

Genes whose perturbation gives this phenotype (3):
- unc-37 (Transcription factor unc-37): (allele) WBPaper00002798
- unc-4 (Homeobox protein unc-4): (allele) WBPaper00001502; (allele) WBPaper00001826
- unc-74: (allele) WB:WBVar00143565

Identifier: WBPhenotype:0002514
Parent terms: is a backward locomotion variant
